# optic pit neural ectoderm

Organism: Mus musculus
Source: Alliance of Genome Resources curated wild-type expression
Aspect: anatomical structure

Genes expressed here (3):
- Bmp7 (bone morphogenetic protein 7): (TS13, RNA in situ) PMID:9056639
- Pax6 (paired box 6): (TS13, RNA in situ) PMID:7789273
- Sfrp1 (secreted frizzled-related protein 1): (TS13, RNA in situ) PMID:9671940

Identifier: EMAPA:16326
Parent terms: is a eye neural ectoderm; part of optic pit
